mitochondrial complex IV deficiency nuclear type 11
Drosophila melanogaster, Alliance of Genome Resources disease annotations

A COX deficiency, benign infantile mitochondrial myopathy that has material basis in homozygous mutation in the COX20 gene on chromosome 1q44.

Identifier: DOID:0070497
Synonyms: COX20-RELATED CONDITION; MC4DN11
Parent terms: is a autosomal recessive disease; is a COX deficiency, benign infantile mitochondrial myopathy
Evidence codes: IEA electronic annotation

Associated genes (1):
- l(3)87Df (lethal (3) 87Df): implicated via orthology, IEA based on COX20 (Hsa)
